microRNA set: Inpp4a
Species: Mus musculus
Database: miEAA, miRTarBase mature

microRNAs (1):
mmu-miR-362-5p
